microRNA set: GO0033197 response to vitamin e
Species: Homo sapiens
Database: miEAA, miRWalk GO mature

microRNAs (56):
hsa-let-7b, hsa-let-7b-5p, hsa-let-7f-5p, hsa-miR-1-3p, hsa-miR-103a-3p, hsa-miR-106b-5p, hsa-miR-107, hsa-miR-125b-5p, hsa-miR-1301-3p, hsa-miR-151a-3p, hsa-miR-155-5p, hsa-miR-15a-5p, hsa-miR-15b-5p, hsa-miR-16-1-3p, hsa-miR-16-5p, hsa-miR-17-5p, hsa-miR-181b-5p, hsa-miR-183-5p, hsa-miR-185-5p, hsa-miR-186-5p, hsa-miR-18a-5p, hsa-miR-192-5p, hsa-miR-193b-3p, hsa-miR-195-5p, hsa-miR-196a-5p,
hsa-miR-19a-3p, hsa-miR-19b-1-5p, hsa-miR-19b-3p, hsa-miR-20a-5p, hsa-miR-215-5p, hsa-miR-26a-5p, hsa-miR-26b-5p, hsa-miR-296-5p, hsa-miR-302a-3p, hsa-miR-302c-3p, hsa-miR-30a-5p, hsa-miR-30b-5p, hsa-miR-3176, hsa-miR-335-5p, hsa-miR-338-3p, hsa-miR-342-5p, hsa-miR-34a-5p, hsa-miR-34b-3p, hsa-miR-365a-3p, hsa-miR-374b-5p, hsa-miR-424-5p, hsa-miR-425-5p, hsa-miR-449a, hsa-miR-503-5p, hsa-miR-520b-3p,
hsa-miR-7-5p, hsa-miR-769-3p, hsa-miR-9-5p, hsa-miR-92a-3p, hsa-miR-93-5p, hsa-miR-96-5p
